Gene set: PMC7657662 F6
Species: Homo sapiens
Database: Enrichr library PFOCR Pathways 2023
Study: PMC7657662
Set type: genes read from a pathway figure of a published paper
Resource: https://pfocr.wikipathways.org/

Genes (16):
- ATP5PO (ATP synthase peripheral stalk subunit OSCP)
- ATP5F1E (ATP synthase F1 subunit epsilon)
- ATP5MK (ATP synthase membrane subunit k)
- ATP5MJ (ATP synthase membrane subunit j)
- ATP5F1C (ATP synthase F1 subunit gamma)
- ATP5ME (ATP synthase membrane subunit e)
- ATPAF1 (ATP synthase mitochondrial F1 complex assembly factor 1)
- ATP5PF (ATP synthase peripheral stalk subunit F6)
- ATP5F1D (ATP synthase F1 subunit delta)
- ATPAF2 (ATP synthase mitochondrial F1 complex assembly factor 2)
- ATP5F1B (ATP synthase F1 subunit beta)
- ATP5MC1 (ATP synthase membrane subunit c locus 1)
- ATP5MF (ATP synthase membrane subunit f)
- ATP5MG (ATP synthase membrane subunit g)
- ATP5PB (ATP synthase peripheral stalk-membrane subunit b)
- TMEM70 (transmembrane protein 70)
